meiotic DNA double-strand break processing involved in reciprocal meiotic recombination
Canis lupus familiaris, Gene Ontology annotations

The cell cycle process in which the 5' to 3' exonucleolytic resection of the DNA at the site of the break to form a 3' single-strand DNA overhang occurs resulting in double strand break formation and repair through a double Holliday junction intermediate.

Identifier: GO:0010705
Parent terms: is a meiotic DNA double-strand break processing; part of reciprocal meiotic recombination
Aspect: biological process
Evidence codes: IBA biological aspect of ancestor; IEA electronic annotation

Genes annotated directly (1):
- C14orf39: involved in, IBA; IEA
